Organism: Canis lupus familiaris
Source: Gene Ontology annotations
Aspect: molecular function
Evidence codes: IBA biological aspect of ancestor; IEA electronic annotation

Genes annotated directly: enables, IEA (14):
HSPB2, CRYAA, BFSP2, CPOX, LIM2, CRYGB, BFSP1, MIP, HSPB6, CRYAB, LOC609894, CRYGA, CRYBA2, CRYBA1

Genes annotated directly: enables, IBA; IEA (9):
CRYBA4 CRYBB1 CRYBB2 CRYBB3 CRYBG3 CRYGC CRYGD CRYGN CRYGS

GO term: structural constituent of eye lens
The action of a molecule that contributes to the structural integrity of the lens of an eye.
Identifier: GO:0005212
Parent terms: is a structural molecule activity
